GO term: RNA folding chaperone
Species: Drosophila melanogaster
Database: Gene Ontology annotations
Description: Binding to an RNA or an RNA-containing complex to assist the folding process.
Identifier: GO:0140691
Parent terms: is a molecular_function
Aspect: molecular function
Evidence codes: IBA biological aspect of ancestor; ISS sequence or structural similarity

Genes annotated directly (5):
- beg (bad egg): enables, ISS (has input mt:srRNA)
- CG10914 (uncharacterized protein): enables, ISS; IBA
- CG11920 (uncharacterized protein): enables, IBA
- CG7488 (uncharacterized protein): enables, ISS
- l(2)10685 (lethal (2) 10685): enables, ISS (has input mt:lrRNA; part of mitochondrial large ribosomal subunit assembly)
